Organism: Rattus norvegicus
Source: Gene Ontology annotations
Aspect: biological process
Evidence codes: IDA direct assay; IEA electronic annotation; IMP mutant phenotype; ISO sequence orthology

Genes annotated directly (8):
- Adra2a (adrenoceptor alpha 2A): involved in, ISO
- Cav3 (caveolin 3): acts upstream of or within, ISO
- Gnao1 (G protein subunit alpha o1): involved in, IMP PMID:7932231
- Icam1 (intercellular adhesion molecule 1): involved in, IDA PMID:15087287
- Nos1 (nitric oxide synthase 1): acts upstream of or within, ISO
- Nos3 (nitric oxide synthase 3): acts upstream of or within, ISO
- Ptgs2 (prostaglandin-endoperoxide synthase 2): involved in, IMP PMID:17766482
- Usp2 (ubiquitin specific peptidase 2): involved in, ISO

Genes annotated directly: involved in, IEA; ISO (4):
- Inpp5k (inositol polyphosphate-5-phosphatase K)
- Pacsin3 (protein kinase C and casein kinase substrate in neurons 3)
- Pln (phospholamban)
- Stc1 (stanniocalcin 1)

Further genes annotated to more specific terms (53):
Spink1 Mir101a Bcl2 Mir208b Semg1 Ptger3 Ahr Cav1 Tmbim6 Calm2 Ntsr1 Rem1 Ubr3 Tgfb1 Slc30a1 Calca Mir200c Hrc Calm3 Crhr2 Fbxo11 Eppin Fkbp1b Fmr1 Mrln
Hes1 Ywhae Cbarp Zfas1 Pawr Ubqln1 Mcub Akt1 Ace Mir1a-1 Mir322 Ucp2 Prkce Gsto1 Vdac1 Mir34a Atp1a2 Calm1 Trdn Mir322-2 Sestd1 Bin1 Mir499a Mir208a Sln
Epo Tgfb2 Fcrl5

GO term: negative regulation of calcium ion transport
Any process that stops, prevents, or reduces the frequency, rate or extent of the directed movement of calcium ions into, out of or within a cell, or between cells, by means of some agent such as a transporter or pore.
Identifier: GO:0051926
Synonyms: down regulation of calcium ion transport; down-regulation of calcium ion transport; downregulation of calcium ion transport; negative regulation of calcium transport
Parent terms: is a negative regulation of monoatomic ion transport; is a regulation of calcium ion transport
Regulates: negatively regulates calcium ion transport
Child terms with annotated genes: negative regulation of calcium ion import (14); negative regulation of store-operated calcium entry (2); negative regulation of calcium ion import into sarcoplasmic reticulum (3); negative regulation of calcium ion transmembrane transport (40)
